AKAP10 (Homo sapiens): relations recorded in curated interaction databases

AKAP10 interacts with ARFGEF1 (BioGRID) [PMID 35271311]; ARFGEF2 (BioGRID) [PMID 35271311]; ATG16L1 (BioGRID) [PMID 37689310]; COG3 (BioGRID) [PMID 22863883]; DCTN4 (BioGRID) [PMID 22863883]; DISC1 (IntAct) [PMID 31413325]; DUSP9 (BioGRID) [PMID 28675297]; EEF1AKMT3 (BioGRID) [PMID 33961781]; HAX1 (BioGRID) [PMID 20171186]; IKZF3 (BioGRID) [PMID 26871637]; LAMP2 (BioGRID) [PMID 34079125]; LAMP3 (BioGRID) [PMID 34079125]; LAMTOR1 (BioGRID) [PMID 34079125]; MAX (BIND) [PMID 12808131]; MYC (BIND/BioGRID) [PMID 12808131, 29467282]; MYH9 (BioGRID) [PMID 22863883]; NHERF1 (HPRD) [PMID 14531806]; NPAS1 (BioGRID) [PMID 33961781]; OVGP1 (BioGRID) [PMID 33961781]; PDZK1 (BioGRID/HPRD) [PMID 14531806]; PLEKHA4 (BioGRID) [PMID 31091453]; PRKAR1A (IntAct/BioGRID/HPRD) [PMID 9326583, 16189514, 31515488]; PRKAR2A (HPRD) [PMID 9326583]; PRKAR2B (BioGRID/HPRD) [PMID 9326583, 26871637]; RAB11A (BioGRID) [PMID 34079125, 37232246].
AKAP10 interacts with RAB25 (BioGRID) [PMID 37232246]; RAB4A (BioGRID) [PMID 34079125, 37232246]; RAB9A (BioGRID) [PMID 34079125]; RIGI (BioGRID) [PMID 32513696]; S100A6 (BioGRID) [PMID 33961781]; SASH1 (BioGRID) [PMID 30480076]; SNX27 (BioGRID) [PMID 34315543]; TAF1 (BIND) [PMID 12808131]; TRIM25 (BioGRID) [PMID 29117863]; UBXN6 (BioGRID) [PMID 33961781]; ZRANB1 (BioGRID) [PMID 35944360].